# KG1C

Organism: Homo sapiens
Source: Harmonizome dataset CCLE Cell Line Gene Expression Profiles
Set type: cell line
Association: gene-cell line associations by differential expression of gene across cell lines
Measurement: gene expression by microarray

A immortal human brain-derived cell line cell that has the characteristics: Glioma, S-100 Protein producing. Cell growth is slow. (Cell Line Ontology, CLO_0050639)

High expression (283):
SMAD5-AS1, SLC25A51, ARSK, SIRPD, COL13A1, S1PR3, SMAD5, PDLIM4, SLC1A1, GFPT2, C9orf50, TLR4, RNF145, SLC22A4, ADAMTSL1, PLXNA4, KIAA1755, CCL26, SERPIND1, ADGRL4, TNFSF18, CUL4B, PCDHGA9, MACIR, PLA2G5,
CST1, CST4, FKBP15, EDA2R, CDKL3, TCEA2, PCDHGB7, TNFRSF10B, FBXO38, FXYD7, SMIM3, ZNF425, LOC100506457, BAG3, TGM2, ABCA8, EMC3, DHX29, SLU7, ZNF92, TRIM23, EDF1, PTCHD4, LOC100130705, STN1,
AK1, F8, ABCA1, PALM2AKAP2, SH3TC2, ERAP2, GNS, ENDOD1, TOR1A, KANK2, SULT1A1, IK, SAMD9L, SLC12A5, NINJ1, CCL2, RARB, FAM225A, DRD2, RALGDS, RRM2B, PCDHA3, IL6ST, LTBP1, AGGF1,
ATG4A, C7orf25, ALAD, TMEM132B, TMEM171, NLGN4Y, CST2, ZIC1, SIRPB1, IL13RA2, SLC25A37, MIR497HG, SKIC3, BBS9, DNAJC30, PRNP, LOC286178, SLC20A1, NDUFS4, STK17A, PELO, EVA1C, MCFD2, ITPRIP, LOC100507507,
UBTD1, DRAXIN, EPN2, ZMYND8, RTN1, TMEM8B, SUFU, BTBD8, PTCD2, ERAP1, KCNMA1, MS4A6E, CARD19, CDK5, LOC100289098, CRYGA, KDR, GSAP, ITGA2, ANKRA2, PCDHA2, DCTN3, SYNJ2, SVIL, CTSO,
TRIM32, NDST2, PSD3, PRKCE, STX1A, IL1B, PHPT1, BLVRA, DYNC2I1, MPP4, SPACA9, HGF, PLA2R1, MUC12, DNAI3, ATP6V0E1, CLK4, TRIM5, SYNPO, SYNDIG1, PCDHB16, AP5S1, CORO2B, LINC01551, FBXO22,
RBM22, LAMA4, TIAM1, SNED1, MOSMO, SMOX, HARS1, ABI2, DHRSX, MCTS1, NKX3-1, IFT22, TMEM130, VGLL4, ANTXR2, CARD16, MAP4K4, HBEGF, ACHE, SUGCT, FZD1, PCDHB9, UBE2B, COA1, KIF3C,
LOC100507547, HPCAL1, LRRTM2, NDN, NALCN, DNAJA1, EFCAB13, RHBDD2, TMEM200A, PCDHB18P, TIGAR, CNPY4, PPY2P, RAB24, ST3GAL5, ARHGAP20, LOC286083, TPST1, NFE2L3, VPS16, DNAJC18, SERINC3, TCN2, TOR1B, KCNJ2,
DCTN4, GSTO1, MORC4, BAMBI, DDO, NDUFB6, ACSS3, MICALL2, PHYHIP, TMEM185A, CPT1C, RHOJ, ESM1, TMEM140, MMP21, NRP1, MEGF10, MAMLD1, VWA5A, HCN1, DNAJC25, CD82, CDH10, PFDN1, PDLIM2,
ZNF546, ZNF596, SKP1, DNMBP, SNX21, C3AR1, APOL3, LIMK1, AGPAT3, NR2E3, ATPSCKMT, LTBP3, IFT74, C1GALT1C1, IDS, GLIPR2, CTNNA1, DGKG, NAPEPLD, TIMP4, PRRT3, CARINH, EEA1, PDZD11, RRAGA,
SRA1, SCAMP1, SETD4, VPS37D, CAMLG, RNF14, PSMD10, SLFN5, COMMD7, DLG4, FRMD7, AP4M1, TWF2, BLID, PJVK, ROM1, TTC1, ENC1, CD40, SERF2, C5orf24, FLT3LG, FAM174A, FZD8, CNIH3,
VAMP5, CR1L, SIGIRR, PLAA, ULBP3, RAB1A, COQ10B, CHMP7

Low expression (446):
PPCS, TTC32, UCN3, GJD3, MMACHC, LYZL6, CAV3, SPAG11B, SERPINA4, CES3, PRSS58, C17orf75, TRPC5, PDHA1, CIMIP4, GNL3L, FIMP1, SLC7A1, RNASE6, SMTNL1, CRNN, EXD2, TAS2R8, LY9, TMEM192,
MAJIN, AP1G2, SELE, KCNJ16, IFNA21, PON1, KLHL15, POLE, ZC3H18, LHX5, CCDC85C, FER1L5, ESRG, RCOR1, YY1, UBQLNL, PHKA2, RBBP7, IL24, RBM3, LRRN1, SMC1A, TBX21, STK11IP, ZNF410,
HDAC6, RGSL1, FGF19, DGCR8, PRM2, VTCN1, LOC100130872, PLN, NEXMIF, NGDN, ZNF221, BHMT2, ONECUT3, FAM90A1, CDCA4, CD19, GRAP, ELF4, UNC45B, CD177, MED14, ACSBG1, ZP4, BRD2, LOC100507564,
SEC16B, CTSF, CCNK, FMOD, OR11A1, APOB, SETD3, DENND4B, LGI3, APOA5, NPHS1, CIMIP2B, RMI2, EPC1, IL2RA, CYLC2, LINC00901, ZDHHC18, AFG3L2, BAG5, ZBED4, HAND1, CHRNA3, NUP133, ACTA1,
OR6B1, MTA1, IL36RN, DDX28, LOC100130548, CLUHP3, GSC, TMEM170A, FAM20A, NOBOX, HOXA11, PPP1R15B, DCHS2, PKMYT1, BHMT, PAICS, HNRNPD, UCK2, CCDC163, SEH1L, E2F2, PDHA2, ZSCAN1, BTBD7, SP6,
PASK, AP4S1, SUV39H1, NAA11, SMC1B, FA2H, PYGO2, TMOD4, SLC4A5, YDJC, CSN3, APEX2, CETN1, FSAF1, TSPAN18, TLNRD1, CDK16, CA5B, TAS2R5, PTBP1, C20orf173, LCN15, CCDC17, HPN, LOC100506790,
HYDIN, FREY1, POLA1, MAB21L4, LRRC8D, ECE2, CDC25A, LARP1B, ERG28, GRB7, AMN, ILDR1, GRIK3, SCFD1, MYBL2, ARAF, SIAH1, ANP32E, CARS2, LCE1B, CD2, LINC00471, TAB1, COLEC11, SLC22A2,
ATP2A1, SPATA31H1, GAREM2, CELA3A, MYD88, OR7C1, ASCL2, POU2F1, PDE8B, SF1, LRRC71, FUBP1, MDC1, TNFRSF10A-DT, MBD2, SLIRP, SMG1, SNW1, SRF, SMG8, LRRC36, CDKL2, IGLV3-19, MTFP1, GAL3ST1,
PTGDR, RNMT, LOC100507670, SLC25A15, NEUROD6, RNF220, E2F4, CHTF8, DRC10, A2ML1, MCF2L, PRSS21, GPBP1L1, CLDN10, TMEM105, LOC100288637, LOC100505985, POLD1, GPA33, CHD8, LOC284798, NLRX1, NET1, NBEAL2, IQCB1,
ZFP2, TCP11, XRCC3, SMG5, ATAD3B, SNRPD1, NUCLEOLIN, HMGB2, LOC440981, SLN, PEX5L, SPINDOC, CER1, RIPK3, POGK, NEK3, IFNE, CYS1, ARMC8, SLITRK3, VSX1, SLC8A2, MIR646HG, CLVS2, TMED10,
TRIM50, CPLX2, EMILIN2, CAMK2A, RIT2, SMPD2, BRD7, CPSF7, LRRN4, TAB3, GABRG2, KCTD4, PCK2, TTC5, PM20D2, ABCF1, ART3, ZBTB14, ENKD1, CD2AP, FUT3, VAPA, PAPOLA, IL19, GEMIN2,
NDUFB11, C8B, WDR72, BARD1, ADH1A, TLR8, F9, SEMA4A, RBM25, PSMG2, VRK1, TIMM17B, LDHAL6B, SGO1, TSPAN15, HPR, NCAM2, SYT16, MCM9, CYP4B1, TSC22D3, FANCE, TSPYL2, SRP54, MTRF1,
FAM53B, HYAL1, JTB, LILRP2, FOXE1, MRPL3, MGC2889, CALML4, ADCYAP1R1, CENPQ, NUP50, CDH9, ADAM5, IL17A, EZR, ATAD2, PATZ1, RAD51, LOC340107, KYAT3, DNAH3, CDT1, DCAF4, EVPL, RAB9A,
PRRX2, SERPINA12, SIGLEC9, MYOM3, HSBP1L1, IGLV4-3, LOC145694, C1QA, KCNK15, KAT5, ZSCAN12P1, GUCA1B, DLK2, CCDC60, LEKR1, GSG1, SRRM1, SLC8A3, CIB3, PAGE1, TXLNG, BUD13, CCL23, CBX8, SEMG1,
AKNA, RBM15, CCDC87, MIB1, XPO5, SFPQ, TKFC, RFWD3, TSEN15, PADI2, HDGF, LOC100507419, AQP6, PLAC9, ZSCAN22, BCOR, RUNX1T1, BRCA2, SMYD1, CNOT1, LINC02901, BRD4, ZFX, NFATC3, GGA2,
SPINK4, ACER1, SSR4P1, E2F1, TEDC1, OOSP2, LINC02210, NLRC4, CXCR2, NAAA, ZSCAN4, GLOD5, OPN4, SPON2, USP36, RALBP1, CD14, SASS6, LTBR, LOC729296, HSD11B2, CCNF, TEX101, CDC14A, AMER3,
EPHA10, EARS2, DGCR2, LONRF3, SIVA1, MAZ, CCNL1, ADNP2, TMEM14B, KLK6, MYO7B, C19orf73, SCGB2B2, TPO, TFDP3, C9, LINC02145, CIPC, STAR, SDE2, TTTY12, UXT, MIR9-1HG, NCAPH, PDHX,
PUDP, CHAT, PIGA, RBMXL1, MON1B, CEP192, ZNF41, PTAFR, SLA2, DDB1, IVNS1ABP, DHX38, STS, CAD, CRYBG2, BANF2, MIP, CPA1, RBM10, LGALS4, STXBP2
